Organism: Homo sapiens
Source: Human Phenotype Ontology gene annotations

Genes with this phenotype in their diseases (25):
- MYOD1 (myogenic differentiation 1): myopathy, congenital, with diaphragmatic defects, respiratory insufficiency, and dysmorphic facies (OMIM:618975, 1/3)
- EYA1 (EYA transcriptional coactivator and phosphatase 1): BOR syndrome (ORPHA:107, occasional)
- FEM1B (fem-1 homolog B): neurodevelopmental disorder with behavioral, ear, and skeletal abnormalities (OMIM:621263, 1/2)
- KDM6A (lysine demethylase 6A): Kabuki syndrome (ORPHA:2322, occasional); Kabuki syndrome 1 (OMIM:147920, 1/1)
- DHCR7 (7-dehydrocholesterol reductase): Smith-Lemli-Opitz syndrome (OMIM:270400); Smith-Lemli-Opitz syndrome (ORPHA:818, occasional)
- SOX17 (SRY-box transcription factor 17): vesicoureteral reflux 3 (OMIM:613674, 1/4)
- SLC35A2 (solute carrier family 35 member A2): SLC35A2-congenital disorder of glycosylation (OMIM:300896, 1/3)
- HNF1B (HNF1 homeobox B): renal cysts and diabetes syndrome (OMIM:137920)
- SLC26A1 (solute carrier family 26 member 1): nephrolithiasis susceptibility caused by SLC26A1 (OMIM:167030, 1/1)
- EHMT1 (euchromatic histone lysine methyltransferase 1): Kleefstra syndrome 1 (OMIM:610253, 2/115)
- TBX18 (T-box transcription factor 18): congenital anomalies of kidney and urinary tract 2 (OMIM:143400, 5/12)
- BRF1 (BRF1 general transcription factor IIIB subunit): Cerebellar-facial-dental syndrome (ORPHA:444072, occasional)
- SIX5 (SIX homeobox 5): BOR syndrome (ORPHA:107, occasional)
- PIGL (phosphatidylinositol glycan anchor biosynthesis class L): CHIME syndrome (OMIM:280000)
- DSTYK (dual serine/threonine and tyrosine protein kinase): congenital anomalies of kidney and urinary tract 1 (OMIM:610805, 3/12)
- KMT2D (lysine methyltransferase 2D): Kabuki syndrome (ORPHA:2322, occasional); Kabuki syndrome 1 (OMIM:147920, 1/1)
- HOXA13 (homeobox A13): hand-foot-genital syndrome (OMIM:140000, 2/2); Hand-foot-genital syndrome (ORPHA:2438, very frequent)
- APC2 (APC regulator of Wnt signaling pathway 2): Sotos syndrome (ORPHA:821, very rare)
- SF3B2 (splicing factor 3b subunit 2): craniofacial microsomia 1 (OMIM:164210)
- YY1 (YY1 transcription factor): Gabriele-de Vries syndrome (ORPHA:506358, occasional); Gabriele de Vries syndrome (OMIM:617557, 1/8)
- NSD1 (nuclear receptor binding SET domain protein 1): Sotos syndrome (ORPHA:821, very rare)
- GNB1 (G protein subunit beta 1): intellectual developmental disorder, autosomal dominant 42 (OMIM:616973, 1/13)
- IFT140 (intraflagellar transport 140): polycystic kidney disease 9 (OMIM:621164, 1/3)
- ZMYM2 (zinc finger MYM-type containing 2): neurodevelopmental-craniofacial syndrome with variable renal and cardiac abnormalities (OMIM:619522, 1/19)
- SIX1 (SIX homeobox 1): BOR syndrome (ORPHA:107, occasional)

Phenotype: Ureteropelvic junction obstruction
Blockage of urine flow from the renal pelvis to the proximal ureter.
Identifier: HP:0000074
Synonyms: Pelviureteric junction obstruction; Ureteropelvic junction stenosis
Parent terms: is a Ureteral stenosis
